# Cystic fibrosis

Organism: Homo sapiens
Source: Enrichr library Rare Diseases GeneRIF Gene Lists
Set type: genes associated with a disease
Resource: https://www.ncbi.nlm.nih.gov/gene/about-generif

Genes (295):
ABCA12, ABCA3, ABCA4, ABCA8, ABCB1, ABCB4, ABCC1, ABCC8, ACE, ACTN1, ADGRG2, ADORA2B, ADRB2, AGER, AHCYL1, AHSG, AIMP1, AKT1, ANO1, AQP5, ARG1, ARMC9, ASIC2, ASXL1, ATF2,
ATF6, ATM, ATP12A, ATP2A2, ATP2B2, ATP8B1, BMI1, BPIFA1, BPIFB1, C3, C5, CA12, CALU, CAMP, CAPN1, CASR, CAV1, CAV2, CCL18, CCN2, CCR2, CD14, CD274, CD40, CDC42,
CDKN1A, CEP164, CFTR, CFTR-AS1, CHD6, CHI3L1, CHIT1, CLCA1, CLCN2, CLCN5, CLDN5, CLMP, CRHR1, CTNNB1, CTRC, CTSB, CTSS, CXCL1, CXCL6, CXCL8, CXCL9, CXCR1, CYP21A2, DAB2, DCTN4,
DEFB103B, DNAJB1, DRC4, EDNRA, EGFR, EHF, ELANE, ELAVL1, ELF3, ENPP3, EP300, EPPIN, ERP29, ESYT1, EZR, F2RL1, FAS, FBXO2, FOXA2, FOXP3, FUS, FUT2, GBA2, GJB2, GLIS3,
GNAS, GOPC, GUCY2C, HDAC2, HIF1A, HLA-DQB1, HLA-G, HMGB1, HMOX1, HP, HSF1, HSP90AA1, HSP90AB1, HSPA8, HSPB1, ICAM1, IFRD1, IL10, IL10RB, IL13, IL17A, IL17RA, IL17RC, IL1B, IL1RN,
IL23A, IL33, IL6, ILK, INS, IRF1, ITGB1, KCNE3, KCNMA1, KCNN4, KCNQ1, KRAS, KRT8, L3MBTL1, LMTK2, LPAR2, LY96, MAPK1, MAPK3, MAPKBP1, MARCHF2, MBL2, MC3R, MIF, MIR101-1,
MIR101-2, MIR125A, MIR1343, MIR140, MIR145, MIR155, MIR17, MIR199A1, MIR200B, MIR224, MIR31, MIR509-3, MLH1, MMP1, MMP10, MMP8, MMP9, MPO, MRAP2, MSN, MUC1, MUC2, MUC5AC, MUC5B, MYH2,
MYO5B, NCR1, NEDD8, NFE2L2, NFKB1, NHERF1, NHERF2, NLRC4, NLRP3, NME2, NOD2, NPHP1, NR3C1, NRG1, OPRL1, P2RY11, PCSK9, PDCD1, PDPK1, PIK3CA, PLA2G2A, PLA2G4A, PLCD1, POLR2A, PPARG,
PPP1R15A, PREP, PRKACA, PRKCA, PRKCE, PROK1, PROK2, PROKR2, PRSS1, PTEN, PTPA, PTPN22, RAB27A, RAC1, RAPGEF3, RDX, RELA, RNF5, RPL12, RPS27, RPTOR, RSPH1, RSPH4A, S100A12, S100A8,
S100A9, SBDS, SCNN1A, SCNN1B, SCNN1D, SCNN1G, SELP, SERPINA1, SERPINB2, SERPING1, SFTA3, SFTPC, SGCA, SGK1, SGK2, SHANK2, SLC26A3, SLC26A4, SLC26A6, SLC26A9, SLC39A2, SLC4A4, SLC6A14, SLC9A3, SLPI,
SMPD1, SPINK1, SRC, ST3GAL4, STAT3, STAT6, STUB1, STX3, SUMO1, SUMO2, SYTL4, SYVN1, TARDBP, TAS2R38, TGFB1, TGFBR1, TGFBR2, TGM2, TJP1, TLR2, TLR4, TMC6, TNF, TNFRSF1A, TNFSF11,
TNFSF13B, TRADD, TRIM13, TRPA1, TRPC6, TRPM7, TRPV4, TRPV6, TSC1, TTC21B, VAMP7, VAPB, VCAM1, VIP, VIPR1, VTN, WFDC2, XBP1, XIAP, ZMYND10
